Organism: Candida albicans SC5314
Source: Gene Ontology annotations
Aspect: molecular function
Evidence codes: IEA electronic annotation

Genes annotated directly (1):
- GLT1 (glutamate synthase (NADH)): enables, IEA

Further genes annotated to more specific terms (2):
GDH2, GDH3

GO term: oxidoreductase activity, acting on the CH-NH2 group of donors, NAD or NADP as acceptor
Catalysis of an oxidation-reduction (redox) reaction in which a CH-NH2 group acts as a hydrogen or electron donor and reduces NAD+ or NADP.
Identifier: GO:0016639
Parent terms: is a oxidoreductase activity, acting on the CH-NH2 group of donors
Child terms with annotated genes: amino-acid dehydrogenase [NAD(P)+] activity (2)
